gamma-glutamylcyclotransferase activity (GO:0003839)
Mus musculus, miEAA, GO Annotations indirect mature

microRNAs (1):
- mmu-miR-124-3p
